Transcription factor: IRF7 (interferon regulatory factor 7)
Species: Homo sapiens
Database: ChEA3 tissue library, all tissues
Content: genes co-expressed with the factor in samples of this tissue

Co-expressed genes (300):
OAS2 MX1 MX2 OAS1 DHX58 HELZ2 PARP10 IFIT3 OAS3 TAP1 CMPK2 UNC93B1 IRF8 TYMP LGALS9 IFI35 TNIP1 OASL ISG15 SIGLEC1 LILRB2 EHD1 IFIT2 RSAD2 NFKB2
ISG20 BCL3 RNF19B EPSTI1 TNFRSF1B NCF1 PML TRAF1 HLA-A TRIM25 OGFR TRIM22 SLAMF7 NCF1C HLA-B SBNO2 PARP12 CD40 RELB OSCAR LSP1 IRF5 SOCS1 TCIRG1 HCK
IFI44 CYBA IFIH1 MYO1G IRF9 IL27 CYTH4 NINJ1 SECTM1 LILRB3 PIK3R5 NCF1B PILRA LY6E ELL IL1RN ICAM1 TNFRSF14 TNFAIP2 TICAM1 NOD2 NFKBIE LILRB1 ARHGAP27 GPR132
IFNB1 GPSM3 GRAMD1A GMIP ADORA2A THEMIS2 PRKCD SIPA1 LILRA6 ADAM8 ZC3H12A RHBDF2 IL10RA PLEKHO1 CYBC1 WAS RHOG SPI1 SLC15A3 SQOR XXBAC-BPG246D15.9 STX11 HLA-E APOBEC3A IRF1
EFHD2 FMNL1 SHFL LYN TNFSF9 LAPTM5 SMAP2 GBP2 PPP1R18 ADPRH CORO1A LITAF HLA-DRB1 CD274 LILRB4 NADK NCF2 AP5B1 IFIT1 APOBR ARHGAP45 FFAR3 MYD88 NEURL3 CCR5
HCLS1 SLAMF1 ACOD1 STAT1 IFI6 PTPN6 RAC2 GRN TNF MSC SLC2A6 NAGK BATF2 LILRA5 CXCL11 VASP CD74 CASP5 USP18 CCL3L3 MGAT1 TFEB PIM3 ARHGAP4 TLR2
CNPY3 NFKB1 ARID5A NCF4 VAV1 PLD4 CD53 DOK3 LIMD2 SASH3 IL10 ITGAX PARP14 OTOF STAT5A ELF4 NIPAL4 ALOX5 HLA-C CSK STXBP2 LAP3 NLRC5 MOB3A SOCS3
PIK3AP1 CYTH1 ARRB2 AMPD3 BATF SP110 MMP19 MAPKAPK2 RPS6KA1 ADGRE5 PTK2B CCR7 MYO9B DTX3L CMTR1 NAPA PLAUR STAT2 VSIR HLA-DRB3 TNFSF10 ARAP1 IL15RA STAT6 CSF2RB
ARHGAP30 SIGLEC5 SHKBP1 GPR84 SLC25A28 SIGLEC14 SLC43A2 HAPLN3 DUSP5 FFAR2 ACSL1 FGR PSMB10 MAN2B1 PIK3CD UBALD2 NFAM1 ZNFX1 ADGRE2 RIN3 TYROBP SAMD9 IFI44L HLA-DQB1 HERC6
MOB3C SPHK1 TOM1 ABCA7 AQP9 PFKFB3 DDX60L GRK2 TRIM21 ABTB1 CCRL2 IFITM2 NBEAL2 SIGLEC9 FPR1 MICAL1 GNAI2 FCGRT RUNX3 CFP ZNF710 CD48 TLR7 TSPAN33 CXCR1
TLR8 AP5Z1 LCP1 TYK2 CEACAM3 TGFB1 LRRC25 CCDC88B FUT7 CLEC4E CEBPB CTSZ TRADD CD37 MYO1F CCL3 ARHGAP9 GADD45B APBB1IP BST2 ICAM3 RASSF5 UBA7 RGS14 LCP2
CCR1 CD80 SH3BP1 SOD2 APOL3 IL4I1 FERMT3 STK40 PLEKHO2 DUSP2 PTPN1 SELPLG MVP SEMA4A CH507-9B2.1 ADA GBP1 RIGI ARSA SRC CXCL10 ZDHHC18 TREX1 MAP2K3 SELL
